# neuroectodermal neoplasm

Organism: Homo sapiens
Source: Harmonizome dataset HPO Gene-Disease Associations
Set type: phenotype
Association: gene-phenotype associations by mapping disease genes to disease phenotypes
Measurement: association by data aggregation

A neoplasm arising in the neuroectoderm, the portion of the ectoderm of the early embryo that gives rise to the central and peripheral nervous systems, including some glial cells. (Human Phenotype Ontology, HP_0030061)

Genes (36):
- APC (APC regulator of Wnt signaling pathway)
- ASCL1 (achaete-scute family bHLH transcription factor 1)
- BDNF (brain derived neurotrophic factor)
- BRAF (B-Raf proto-oncogene, serine/threonine kinase)
- CDKN2A (cyclin dependent kinase inhibitor 2A)
- CHEK2 (checkpoint kinase 2)
- EDN3 (endothelin 3)
- ERBB2 (erb-b2 receptor tyrosine kinase 2)
- GABRD (gamma-aminobutyric acid type A receptor subunit delta)
- GDNF (glial cell derived neurotrophic factor)
- GPC3 (glypican 3)
- GPC4 (glypican 4)
- H19 (H19 imprinted maternally expressed transcript)
- KCNAB2 (potassium voltage-gated channel subfamily A regulatory beta subunit 2)
- MLH1 (mutL homolog 1)
- MSH2 (mutS homolog 2)
- MSH6 (mutS homolog 6)
- NBN (nibrin)
- NF1 (neurofibromin 1)
- NF2 (NF2, moesin-ezrin-radixin like (MERLIN) tumor suppressor)
- NME1 (NME/NM23 nucleoside diphosphate kinase 1)
- PALB2 (partner and localizer of BRCA2)
- PHOX2B (paired like homeobox 2B)
- PMS2 (PMS1 homolog 2, mismatch repair system component)
- PRDM16 (PR/SET domain 16)
- PTCH1 (patched 1)
- PTPN11 (protein tyrosine phosphatase non-receptor type 11)
- RAF1 (Raf-1 proto-oncogene, serine/threonine kinase)
- RB1 (RB transcriptional corepressor 1)
- RET (ret proto-oncogene)
- RUNX1 (RUNX family transcription factor 1)
- SDHB (succinate dehydrogenase complex iron sulfur subunit B)
- SKI (SKI proto-oncogene)
- TP53 (tumor protein p53)
- TSC1 (TSC complex subunit 1)
- TSC2 (TSC complex subunit 2)

Link: http://compbio.charite.de/hpoweb/showterm?id=HP:0030061
